Transcription factor: ZNF502 (zinc finger protein 502)
Species: Homo sapiens
Database: ChEA3 tissue library, retina
Content: genes co-expressed with the factor in samples of this tissue

Co-expressed genes (300):
PDIK1L, ZNF10, AASDH, ZNF879, TOP2B, THAP9, KMT5B, ZSCAN26, GPBP1, FAM184A, CRBN, COA5, ANKRD46, EPM2AIP1, ZNF197, MATR3, LZTFL1, YTHDC1, ZNF510, ZBED8, USPL1, EPM2A, LAMTOR3, GDAP1, ZNF354C,
EML1, CASD1, CCDC181, DOP1A, ARMC8, OSGEPL1, RNF146, RP11-213G2.3, ZNF189, RSBN1, ACVR2A, NRCAM, RMND5A, DCLK2, ZKSCAN7, CLASP2, TTC32, CXXC4, RASA4CP, ZFP37, FZD3, TADA1, BEND5, ZFP2, ATXN7L3B,
MATCAP2, SATB1, CCDC191, ZNF596, COX20, ZNF214, ZNF34, ZBTB18, C9orf72, AGO4, MACO1, WDR35, KDM5B, GPM6A, ZNF512, PRKACB, EPB41L5, TRIB2, CEP15, REPS1, EPC2, IQCB1, ZNF22, FAM161A, CSTF2T,
GLCCI1, PRKRA, RUFY3, MARK1, SECISBP2, ZNF454, ZFP62, RNF144A, FBXO3, ZBED8L, SF3B1, C2CD5, EPB41, METTL14, TRIM9, ZBED5, GKAP1, ZNF518A, MIOS, MAPK8, LCA5, AKAP7, C1QTNF3-AMACR, VPS36, ZDHHC17,
GTF2IRD2B, MEIS1, SAMTOR, GTF2I, USP47, RIMBP2, PRKAR2B, SMIM13, SCRN3, CCNT2, STXBP5L, DCLK1, ZNF608, PPIEL, KIDINS220, BTRC, ARL6, PPM1L, RCOR3, KDM3B, CNOT7, TRAK1, CILK1, KLHDC2, MTERF2,
RSBN1L, BHLHE22, LSM11, MAP4K3, ARL14EP, SLC25A27, ZNF25, ZNF138, SSBP2, OLFM3, MARCHF1, NR2E1, EFCAB7, PCM1, P2RY1, DCAF17, ZMYM2, VPS45, ELMOD2, HFM1, PURG, SP4, STOX2, PPM1A, RPS27P25,
RLF, ZSWIM5, AC125232.1, HSF2, TMEM170B, BTBD8, AKT3, ZNF84, SRPK2, MARCHF8, HMGN3, ORMDL1, RNF38, PCDHA11, PKMP3, ZNF572, WDCP, BCLAF1, AP4B1, CSRNP3, SUPT7L, CRB1, B3GALNT1, CYP2C8, SLAIN1,
SENP7, MTURN, CASTOR3P, ELF2, BBIP1, PAN3, OGA, PAIP2, PEX1, TSTD2, TRAM1L1, CARF, LYSMD1, TMEM244, ANGPTL1, TXNDC16, AFTPH, RP11-168A11.4, PCDHA3, LANCL2, PLCL2, PPFIA2, ADGRB3, DCAF8, PHF10,
RFX3, STRBP, CREB1, MAB21L1, SAXO6, UBXN10, ZHX1, EPHA3, IGSF9, PPP4R3B, GRIA4, CCNG2, TRIM52, TTLL7, ZNF12, MSI1, INPP5F, PPP1R9A, TRIM24, BMAL1, CNTRL, RP4-777O23.3, EIF4A2, SLC35F1, AUH,
ZBTB26, REV1, CNOT6L, JMY, MSL2, ZNF662, NEUROD1, ZNF721, FAM8A1, DPY19L2, KLHL7, KIAA0232, TTC21B, XPA, ICA1L, ZBTB10, B3GALT2, RGS16, FRMD4B, TRMT13, ZNF654, DNALI1, ID4, YAE1, RAB28,
CLK1, ATP8A1, WDR48, RP4-635E18.9, THSD7A, HEATR5B, NCAM1, ZXDC, NCOA2, MMD2, SMARCA5, ASTN1, RASGEF1B, NR2C1, IFT88, NKAPD1, UBA5, NBEA, QTMAN, USP42, PTBP2, PTPN13, PTPRO, STAU2, AF186192.5,
MRPL50, PLCH1, DACH1, RALGPS2, SOX2, TSPYL5, BMI1, TNKS, NSG2, FBXW7, STAG1, ZNF678, KBTBD2, MIER3, ZNF140, MSANTD4, ZSCAN12, MRLN, CTAGE3P, PHYHIPL, ZNF322, PPP1R21, MED7, CADM1, ZBTB44
